Organism: Homo sapiens
Source: Probes & Drugs

Targets (30):
- BMPR2 (bone morphogenetic protein receptor type 2): inhibitor; biochemical pActivity 5.66
- BCR (BCR activator of RhoGEF and GTPase): inhibitor; biochemical pActivity 6.88
- TGFBR1 (transforming growth factor beta receptor 1): inhibitor; biochemical pActivity 6.12
- MAPKAPK2 (MAPK activated protein kinase 2): inhibitor; biochemical pActivity 5.79
- SIK2 (salt inducible kinase 2): inhibitor; biochemical pActivity 5.93
- FECH (ferrochelatase): inhibitor; biochemical pActivity 5.97
- BMPR1B (bone morphogenetic protein receptor type 1B): inhibitor; biochemical pActivity 6.63
- TNIK (TRAF2 and NCK interacting kinase): inhibitor; biochemical pActivity 6.16
- ACVR1B (activin A receptor type 1B): inhibitor; biochemical pActivity 7.12
- SIK3 (SIK family kinase 3): inhibitor; biochemical pActivity 6.8
- MAPK11 (mitogen-activated protein kinase 11): inhibitor; biochemical pActivity 5.79
- PKN3 (protein kinase N3): inhibitor; biochemical pActivity 7.62
- EPHB6 (EPH receptor B6): inhibitor; biochemical pActivity 6.27
- GAK (cyclin G associated kinase): inhibitor; biochemical pActivity 7.97
- EPHB1 (EPH receptor B1): inhibitor; biochemical pActivity 5.9
- PDGFRB (platelet derived growth factor receptor beta): inhibitor; biochemical pActivity 6.87
- EPHA1 (EPH receptor A1): inhibitor; biochemical pActivity 7.6
- AURKB (aurora kinase B): inhibitor; biochemical pActivity 7.04
- EPHA2 (EPH receptor A2): inhibitor; biochemical pActivity 6.24
- ACVR1 (activin A receptor type 1): inhibitor; biochemical pActivity 7.42
- CSK (C-terminal Src kinase): inhibitor; biochemical pActivity 5.86
- RIPK2 (receptor interacting serine/threonine kinase 2): inhibitor; biochemical pActivity 8.15
- MST1R (macrophage stimulating 1 receptor): inhibitor; biochemical pActivity 5.89
- RIPK3 (receptor interacting serine/threonine kinase 3): inhibitor; biochemical pActivity 6.07
- ABL1 (ABL proto-oncogene 1, non-receptor tyrosine kinase): inhibitor; biochemical pActivity 5.97
- MAP4K5 (mitogen-activated protein kinase kinase kinase kinase 5): inhibitor; biochemical pActivity 5.69
- ABL2 (ABL proto-oncogene 2, non-receptor tyrosine kinase): inhibitor; biochemical pActivity 6.28
- NLK (nemo like kinase): inhibitor; biochemical pActivity 6.96
- TESK1 (testis associated actin remodelling kinase 1): inhibitor; biochemical pActivity 6.26
- BMPR1A (bone morphogenetic protein receptor type 1A): inhibitor; biochemical pActivity 6.31

Compound: GW494610A
